PMC5118094 F7
Homo sapiens, Enrichr library PFOCR Pathways 2023

Study: PMC5118094
Set type: genes read from a pathway figure of a published paper
Resource: https://pfocr.wikipathways.org/

Genes (29):
ACTA1, ACTA2, ACTB, ACTC1, ACTG2, ACTR2, ACTR3, ARAF, ARPC1A, ARPC1B, ARPC2, ARPC4, ARPC5, BRAF, CDC42, CFL1, CRK, DOCK1, DUSP1, EIF4E, ELK1, FOS, GRB2, GSN, MYC,
NFATC1, RHO, SRC, SRF
